Organism: Homo sapiens
Source: Enrichr library Rare Diseases AutoRIF ARCHS4 Predictions
Set type: genes associated with a disease
Resource: https://amp.pharm.mssm.edu/geneshot/

Genes (200):
ABAT ABL1 ACSS3 ADAMTS7 ADCYAP1R1 ADGRA3 ADGRL1 ADGRL2 AFDN AGAP1 AIF1L ALDH4A1 ALDH7A1 APBB2 APP ARHGAP21 ARHGAP35 ARVCF ASAP3 ATN1 ATRN B4GALNT4 BCL9 C2orf72 C4A
CACHD1 CADM4 CBS CBX1 CBX2 CD276 CDC42BPB CDH2 CDK16 CDON CELSR2 CGNL1 CHD4 CHERP CHST3 CKAP5 CKB CLIP2 COL4A5 COL4A6 COL8A2 CRB2 CSNK1E CSPG5 CTB-50L17.10
CTIF CTNND1 DAB2IP DAG1 DBN1 DCHS1 DDB1 DDR1 DOCK1 DPYSL3 EFNB2 ENAH EPB41L2 FADS2 FAM168A FAM168B FBXL19 FGD1 FGFR1 FGFR2 FMNL2 FSCN1 GAS1 GLDC GLI3
GPC4 GPT2 GRIK5 GTF2I GTF2IP4 GTF3C1 HCFC1 HEY1 HIP1 HNRNPA0 HNRNPA1 HNRNPU HPR HS6ST1 HSD17B6 IGF2BP1 IGFBP2 IGLON5 ILF3 IPO5 KCTD15 KHSRP KIF1B LCNL1 LLGL1
LRIG1 LRP4 LRP6 LRRN1 LSS MACROH2A2 MAGI1 MARCKSL1 MAT1A MEGF10 MEGF8 MGARP MID1 MPDZ MSI2 MTA1 MTCL2 MTSS2 MYH10 MYOC NCKAP1 NEO1 NLGN2 NONO NOTCH3
NT5DC2 NTN1 NXN NYNRIN OBSL1 OLFM2 ORM2 PAH PCDHGC3 PHLPP1 PLCG1 PLXNB1 POU3F3 PRRC2A PRRC2B PTMS PTPRS QKI RCOR2 RGMA RND2 RTL6 SALL1 SALL2 SALL3
SCRN1 SDC3 SELENON SEMA6A SEPTIN2 SFPQ SFRP1 SH3BP4 SH3PXD2B SLC4A11 SLIT2 SMARCA4 SMARCC1 SMARCD1 SMO SMOC1 SOX12 SOX9 SPAG9 SPTAN1 SREBF2 TBC1D16 TEAD2 TENM3 TJP1
TLE1 TMEM98 TNPO2 TRIM24 TRIM28 TRRAP TSPAN6 TTYH3 UBA1 USP22 VANGL2 VAV2 WASF3 WSCD1 WWC2 YAP1 YLPM1 ZBTB12 ZC3H7B ZCCHC14 ZMYM3 ZNF219 ZNF423 ZNF532 ZNF664

Gene list: Coloboma of optic papilla
